# FBXO21

Organism: Homo sapiens
Source: miEAA, miRTarBase mature

microRNAs (36):
hsa-miR-106b-5p hsa-miR-122-5p hsa-miR-1273h-3p hsa-miR-1324 hsa-miR-17-5p hsa-miR-20a-5p hsa-miR-20b-5p hsa-miR-222-3p hsa-miR-3166 hsa-miR-325 hsa-miR-340-5p hsa-miR-3926 hsa-miR-4524b-3p hsa-miR-4753-3p hsa-miR-4771 hsa-miR-504-3p hsa-miR-519d-3p hsa-miR-520d-5p hsa-miR-524-5p hsa-miR-548aa hsa-miR-548ap-3p hsa-miR-548t-3p hsa-miR-605-5p hsa-miR-628-3p hsa-miR-6514-5p
hsa-miR-6715a-3p hsa-miR-6716-5p hsa-miR-6762-5p hsa-miR-6783-5p hsa-miR-6845-5p hsa-miR-6870-3p hsa-miR-7849-3p hsa-miR-891b hsa-miR-92b-3p hsa-miR-93-5p hsa-miR-96-5p
